# aggressive

Organism: Homo sapiens
Source: Harmonizome dataset GeneRIF Biological Term Annotations
Set type: biological term
Association: gene-biological term associations from literature-supported statements describing functions of genes
Measurement: association by literature curation

Genes (806):
ABCB1, ABCC1, ABCC11, ABCC2, ABCG2, ABHD11, ABL1, ACAT1, ACE, ACKR3, ACSL4, ACTA2, ACVR1, ACVR1B, ADAM8, ADAM9, ADAMTS1, ADIPOQ, ADRB2, AFP, AGAP2, AGPS, AGR2, AGT, AGTR1,
AHI1, AHR, AICDA, AIP, AKAP13, AKR1B10, AKT1, AKT2, ALCAM, ALDH1A1, ALK, ALKBH3, AMACR, AMD1, AMH, ANGPT2, ANPEP, ANTXR1, ANXA2, AP4M1, APAF1, APC, APC2, APLN, APP,
AQP1, AR, AREG, ARHGEF2, ARID1A, ATAD2, ATM, ATRX, AURKA, AURKB, AXIN1, B3GAT1, BAG1, BAG3, BAMBI, BAP1, BARD1, BCAR1, BCAR3, BCL2, BCL2L1, BCL6, BCR, BDNF, BECN1,
BGN, BIRC5, BMI1, BMP2, BMP4, BNIP3, BRAF, BRCA1, BRCA2, BRD4, BRINP3, C9orf72, CA12, CA9, CADM1, CALCA, CAMP, CAP1, CAPN3, CASP8, CASP9, CAV1, CCL2, CCN1, CCN2,
CCNB1, CCND1, CCR2, CCR4, CCR5, CCR6, CD14, CD151, CD163, CD22, CD24, CD274, CD28, CD34, CD38, CD4, CD44, CD68, CD69, CD7, CDC20, CDC42, CDH1, CDH17, CDH2,
CDH3, CDH5, CDK1, CDK20, CDKN1A, CDKN1B, CDKN1C, CDKN2A, CDKN2B, CEACAM1, CFLAR, CFTR, CGB3, CHAF1A, CHAF1B, CHEK1, CHEK2, CHGA, CHGB, CHI3L1, CHKA, CIP2A, CKMT1A, CKS1B, CKS2,
CLDN3, CLDN4, CLDN5, CLDN7, CLU, COMT, COPS5, CPA4, CPSF2, CRHR1, CRIPTO, CRK, CRKL, CRP, CRTC1, CSE1L, CSF1, CSF2RA, CSF3, CTHRC1, CTLA4, CTNNA3, CTNNB1, CTNND1, CTSC,
CUL3, CXCL1, CXCL10, CXCL12, CXCL16, CXCL8, CXCR1, CXCR2, CXCR4, CXCR6, CYB5B, CYBA, CYLD, CYP19A1, CYP1A1, CYP24A1, CYP2R1, DAB2IP, DAG1, DAPK1, DEFB1, DEFB4A, DGKA, DHCR7, DIAPH3,
DICER1, DIRAS3, DMP1, DNAAF4, DNMT1, DNMT3A, DNMT3B, DPYSL5, DRD4, E2F1, E2F3, EBI3, ECT2, EDN1, EDNRA, EEF1A2, EGFR, EIF4E, ELAC2, ELANE, ELAVL1, EML4, ENO1, EP300, EPAS1,
EPCAM, EPHA1, EPHA2, EPHA5, EPHB6, EPOR, ERAP1, ERAP2, ERAS, ERBB2, ERCC2, ERG, ESD, ESM1, ESR1, ESR2, ETS1, ETV1, EZH2, EZR, F11R, F2R, F2RL1, F2RL3, FABP4,
FADD, FADS2, FAS, FASLG, FCER2, FCGR2A, FCGR3A, FCGR3B, FDFT1, FGFR1, FGFR2, FGFR4, FHIT, FHL2, FIS1, FKBP5, FLI1, FLT1, FLT3, FN1, FOLH1, FOSL1, FOSL2, FOXA2, FOXC2,
FOXE1, FOXM1, FOXN3, FOXQ1, FPGS, FPR1, FPR2, FSCN1, FUS, FXYD5, FZD6, GAB1, GANAB, GATA2, GATA3, GATA4, GATA5, GCNT1, GDF1, GDF15, GDF9, GINS2, GJB2, GLDC, GLI1,
GLI2, GMNN, GOLM1, GOLPH3, GPC3, GPER1, GPI, GPNMB, GPX1, GRB2, GSTP1, GSTT1, H4C16, HAS2, HBA1, HCRTR1, HDAC1, HDAC2, HDAC3, HES1, HES6, HGF, HIF1A, HLA-A, HLA-B,
HLA-DQA1, HLA-DQB1, HLA-DRB1, HMGA1, HMGA2, HMMR, HOTAIR, HOXA1, HOXB13, HOXB7, HPGD, HPSE, HRAS, HSP90AA1, HSP90B1, HSPA5, HSPB1, HSPD1, HTATIP2, HTR1A, HTR1B, ID1, ID2, ID3, IDH2,
IDO1, IFNG, IFNL1, IGF1, IGF1R, IGF2, IGF2BP3, IGF2R, IGFBP3, IKBKB, IL10, IL12A, IL12RB2, IL13, IL15RA, IL17A, IL18, IL1A, IL1B, IL1R1, IL1R2, IL1RN, IL2, IL21R, IL2RA,
IL4, IL6, IL6R, ILK, ING3, IRF1, IRS2, ITGA3, ITGA4, ITGA6, ITGB1, ITGB5, JAG1, JAK2, JAK3, KAT5, KDM1A, KDR, KIF14, KISS1, KIT, KLF4, KLF6, KLK11, KLK14,
KLK2, KLK3, KLK6, KLRD1, KRAS, KRT5, L1CAM, LAMC2, LATS1, LATS2, LBH, LCN2, LDHA, LEP, LEPR, LGALS3, LGMN, LHCGR, LHX1, LIMK1, LMNA, LMO4, LMTK3, LOXL2, LOXL4,
LRIG1, LTB4R2, LTBP1, LTF, MALT1, MAML2, MAOA, MAPK1, MAPK3, MAPK7, MATN2, MAZ, MBD2, MCL1, MCM5, MCPH1, MDM2, MECP2, MED1, MEN1, MET, MGLL, MGMT, MIR146B, MIR148A,
MIR155, MIR15A, MIR16-1, MIR17, MIR181B1, MIR182, MIR187, MIR190A, MIR191, MIR200A, MIR200B, MIR200C, MIR205, MIR21, MIR210, MIR221, MIR222, MIR223, MIR224, MIR26A1, MIR29A, MIR29B1, MIR29C, MIR31, MIR34A,
MIR372, MIR425, MIR497, MIR9-1, MKI67, MLH1, MME, MMP1, MMP10, MMP11, MMP12, MMP13, MMP14, MMP2, MMP26, MMP7, MMP8, MMP9, MPO, MS4A1, MSH2, MSI1, MSLN, MSMB, MSRA,
MST1R, MT1A, MTA1, MTDH, MTHFR, MTOR, MUC1, MUC15, MUC16, MUC7, MUM1, MYB, MYBL2, MYC, MYCN, MYOC, NACC1, NAMPT, NAT2, NBAT1, NBN, NCAM1, NCEH1, NCOA3, NCR1,
NDRG1, NES, NET1, NEWENTRY, NF1, NF2, NFATC1, NFE2L2, NFKB1, NKX3-1, NME1, NOD2, NODAL, NOS1, NOS2, NOTCH1, NPY, NQO1, NR1D1, NR3C1, NRAS, NRP1, NRP2, NRTN, NTF3,
NTRK1, NTRK3, NTSR1, NUAK1, NUPR1, NUTM1, ODC1, OGG1, OPTN, OSM, OXTR, PACRG, PAGE4, PALB2, PARP1, PAWR, PAX5, PBRM1, PBX1, PCA3, PCNA, PDCD1, PDCD7, PDIA3, PDK1,
PDPN, PDX1, PEBP1, PECAM1, PGR, PIK3CA, PIK3R3, PIM1, PITX3, PIWIL1, PKIB, PKP1, PKP3, PLA2G2A, PLA2G7, PLAT, PLAU, PLAUR, PLCB2, PLK1, PLXNA2, PNKD, POLB, PON1, POU5F1,
PPARG, PPARGC1A, PPM1D, PPP1R9B, PPP2CA, PRKACA, PRKACB, PRKACG, PRKCD, PRKCH, PRKCQ, PRKD1, PRKN, PRMT5, PROM1, PROS1, PROX1, PSD4, PSEN1, PTCH1, PTEN, PTGER4, PTGS2, PTH1R, PTHLH,
PTK2, PTOV1, PTP4A3, PTPN13, PTPN23, PTTG1, PVT1, PXN, PYCARD, RAB5A, RAC3, RAD21, RAN, RAP1GAP, RASSF1, RB1, RBL2, RBM3, RBP5, RCHY1, REG4, RELA, RELB, RET, RHOA,
RHOC, RNASEL, RPS6KB1, RPSA, RRAS2, RUNX1, S100A10, S100A4, S100A8, S100P, SALL4, SAT1, SCGB1D2, SCGB2A1, SCGB2A2, SCN4A, SCRIB, SDC1, SDC4, SELE, SEMA4D, SERPINA1, SERPINB3, SERPINB5, SERPINE1,
SFRP1, SHC1, SHC3, SHH, SIAH2, SIPA1, SKP2, SLAMF7, SLC16A4, SLC22A17, SLC2A1, SLC2A3, SLC39A6, SLC3A2, SLC6A4, SMAD2, SMAD3, SMAD4, SMARCB1, SMUG1, SMYD3, SNAI1, SNAI2, SNCG, SNRPD1,
SNRPE, SOCS1, SOCS2, SOCS3, SOCS6, SOD1, SOD2, SOX11, SOX2, SOX9, SP1, SPARC, SPDEF, SPINK1, SPP1, SPTA1, SRC, SRD5A2, SSTR1, ST14, STAT1, STAT3, STAT5B, STIP1, STK11,
STRN, STX7, TACSTD2, TBK1, TBX21, TCF7L2, TCIM, TERT, TET2, TFAP2A, TFE3, TFRC, TGFB1, TGFB2, TGFBR1, TGFBR2, TGM2, THBS1, THOC1, THRA, THY1, TIAM1, TIMP2, TIMP3, TIMP4,
TKTL1, TLR2, TLR3, TLR4, TLR7, TLR8, TLR9, TMPRSS2, TMSB10, TNF, TNFRSF11B, TNFRSF1B, TNFSF13B, TNFSF15, TOP2A, TOPBP1, TP53, TP53INP1, TP63, TP73, TPH1, TRD, TREM1, TRG, TRPV2,
TRPV6, TSPO, TTK, TUBB3, TWIST1, TYMS, UCHL1, UPK3A, UQCRFS1, VAV2, VDR, VEGFA, VEGFC, VEGFD, VHL, VIM, VPREB3, VSNL1, VTCN1, WNT1, WT1, XBP1, XDH, YAP1, YBX1,
YWHAE, ZAP70, ZBTB33, ZEB1, ZEB2, ZNF132
